Organism: Rattus norvegicus
Source: TISSUES (Jensen lab), experiments channel; confidence from 1 to 5 (part 3 of 4)
Aspect: BrendaTissueOBO

Genes annotated directly: confidence 1, BodyMap; MIT, continued:
Pwp2, Cdc37l1, Rnaseh1, Fahd2a, Trim23, Mycbp2, Mroh1, Smo, Lrsam1, Rnmt, Sgpp1, C5h1orf122, Pdss2, Ikzf1, Pigo, Dact1, Emid1, Rnf31, Arhgap28, Palm, Dis3l, Rngtt, Kcnab2, Trim26, Ndufaf3,
Sap30bp, Herc3, Bbs5, Tmem107, Col16a1, Anapc7, Rnaseh2b, Tacc2, Pot1, Kcnj8, Slc2a12, Inpp5b, Fer, Vbp1, Pik3r5, Adgrl1, Asb8, Dffb, B3galnt2, Slc39a11, Calhm2, Iqck, Rwdd2b, Ctnnal1, Clcn6,
Fkbp7, 4933427D14Rikl, Cxcl12, Cfap206, Flywch1, Helb, Pycr2, Anapc10, Septin10, Bcl7b, Rad51d, Pwwp2a, Mideas, Sh3bgrl2, Tmem205, Mthfs, Ccdc90b, Vstm4, Gpr108, Gimap5, Spaca9, Cd3e, Mrps11, Ssbp3, B4galt6,
Cbll1, Tmem63a, Gadd45g, Phkb, Pde7a, Hsf2, Tomm70, Hs2st1, Akr7a2, Dglucy, Olfml2b, Zfp593, Prkcb, Fech, Lilra5, Cfap91, Fyb1, Patz1, Slc23a4, Nudt8, Bbx, Ubqln2, Zfp394, Zbed3, Ptpn9,
Mapk8ip3, Mrps9, Nolc1, Rab15, Afg2a, Alg13, Rnf20, Pik3ip1, Myg1, Adprm, LOC100911841, Cdh11, Phf13, Mcur1, Hdhd5, Cspp1, Ripk2, Sh3yl1, Ankrd33b, Smox, Otub2, Shmt2, Cdan1, Slc35b3, Tmem184b,
Lrrc56, Tmem263, Tmem184a, Gigyf1, Ctdspl, Ctns, Phyhipl, Med7, Kif3b, Ripor2, Mcm7, Gatc, Abraxas1, Pias3, Ssh1, Wbp2, Lrp10, Atf7, Porcn, Wfdc21, Gcsh, Mlycd, RGD1559575, Mtres1, Hspa14,
Cbfa2t3, Nme6, Ccdc167, Cd22, Nf2, Rrp1, Btbd10, Vsnl1, Bles03, Tmem35b, Elp1, Nlrp3, Ddx49, Ptpn23, Was, R3hcc1l, Josd1, Tp53rka, Lnx2, Tnfrsf11b, Tmem115, Pik3c2b, Pick1, Rbmx2, Foxo4,
Cyb5r2, Ttf1, Shmt1, Kctd20, Satb1, Mgmt, Ptpn1, Rundc1, Hk1, Herpud2, Limk1, Dtwd1, Mrpl49, LOC102555217, Ptk2b, Ganc, Bpifa5, Clec4d, Nop14, Synj2, Slc1a3, Rbbp8, Med19, Snx16, Utp18,
RGD1311745, Cmc1, Col6a6, Acbd3, Slc4a1ap, Eif4e3, Aar2, Nek1, P2ry2, Rbm25l1, Efemp2, Mfhas1, Rapgef4, Mrpl9, Fhl2, Gpr155, Dclre1b, Slc1a4, Brd4, Ttc12, Inpp5f, Arhgap39, Rtf1, Tmem70, Pkp3,
Ampd3, Mief1, Tmem242, Rbm43, Ube2a, Zfp395, Fbln2, Carmil1, Fxn, Map3k6, Coro2b, Sirt6, Scara5, Gtpbp1, Erbb3, Txlng, Rnf123, Aff3, Frrs1, L3mbtl3, Tfb2m, Coq10a, Pus1, Dnajb13, Tox3,
Acy3, A0A0G2K5H6_RAT, Ccdc24, Pgap2, Gtpbp10, Tefm, Rell1, Yif1a, Srsf4, Phf2, Cln8, Zscan22, Rrp1b, Nfic, Zbtb22, Neu1, Nipal3, Wdsub1, Zfp865, Gga1, Coq8b, Cdk2, Radil, Rnf8, Il18bp,
Tctn1, Tbp, Vwa1, Dchs1, Col5a1, Myo5b, Ppp2r2d, Hk2, Dvl3, Rpusd3, Utp25, Nudt14, Lcmt1, Myrf, Pom121, Tet3, Traf3, Tmem222, Csnk2a2, Pcbp4, Slc39a13, Msrb2, Plscr3, Ubxn10, Ing5,
Leng9, Fzr1, Sdad1, Cibar2, Pard3, Pid1, C20h21orf58, Gpsm2, Itga9, Tmem69, Irs3, Slc12a6, Pms1, Tada3, Notch4, Mad2l1, Ankrd54, Slc16a11, Ndufab1, Pex14, Lmnb1, Sppl3, Zfp639, Zfyve1, Trip6,
Mtcp1, Dyrk1b, B9d2, Bud23, Psmd9, Il3ra, Tspan5, Htra3, Pts, Acadsb, Micall1, Zbtb7a, Cldnd1, Adap2, Zfp219, Snx8, Snx12, Klhl17, Rhot1, Itfg2, Bdnf, Pmpca, Pik3c3, Notch3, Pxylp1,
Sting1, Cd19, Nrbf2, Alpk3, Bag3, Ccdc134, Per1, Tmem154, Btbd2, Wdfy2, Cwc27, Zbtb40, Lrrc47, Plekhm3, Akr1c19, Vps39, Msrb3, Pamr1, Gprc5b, Tcof1, Ankrd29-2, Ints4, Bod1, Ift74, Rpia,
Brf2, Zfp729, Cndp1, Rap1gap, Meis2, Dck, Thbs2, Tmtc4, Ccdc88a, Alkbh1, Cd7, Bcl6, Kyat1, Zfp426, Ccl4, Ehf, Tada2a, Bola1, Neurl3, Smtn, Zfp1, Tp53bp1, Pygo2, Svbp, Hnrnpc,
Gsta6, Ermard, Wdr46, Nav1, E4f1, Fn3krp, Pcgf2, Ubox5, Vsig10, Ift22, Bace2, Tnrc18, Mrpl12, Adamtsl2, Ern1, Rasl11b, Ckap4, Sap25, Apbb1, Dnajc21, Ddb2, Lratd2, Cyld, Psme3ip1, Tmem44,
Aph1b, Apcdd1, Pon1, Hoga1, Cep57l1, Efcab7, Naa35, Prrg2, Mrpl44, Wars2, Cd14, Timcc, Trem2, Nmnat1, Nudt9, Rnasel, Fastkd1, Dxo, Brd3, Spata33, Cbx4, Fgr, Ctc1, Ier3, Whamm,
Kif4a, Map3k4, Synpo2, Nob1, Lax1, Tmprss2, Mllt3, Nme7, Tssc4, Mapk1ip1, Ubr7, Prmt1, Cep120, Mrpl35, Maf, Cotl1, Psmg1, Spg11, Tceanc2, Adissp, Agpat1, Entpd6, Cd37, Dusp12, Mrpl46,
Evi2a, Fgf1, Fbl, Cptp, Nfil3, Ap1m1, Gcnt2, Gba2, Dux4, Smap2, Irf6, Tbcel, Tbc1d5, Tex2, Tm2d3, Utp11, Tmem219, Lix1l, Fsaf1, Dpyd, Mef2d, Evi2b, Tmem185a, Coxfa4l2, Ripk4,
Snrpd1, Akap19, Cab39l, Gstt3, Pan2, Stap2, Fndc3b, Mad2l1bp, Syt7, Wdr59, Lyrm1, Zfp472, Yipf2, Usp10, Ylpm1, Yaf2, Nectin4, Calml4, Adamtsl4, Mllt1, Spmip6, Tnfaip8l3, Strap, Papss2, Gprasp1,
Mcm2, Jtb, Ndufaf6, Arsk, Marchf3, Med8, Fam174a, Thnsl1, Rabl2, Lsm2, Ccdc32, Zfp467, Pmvk, Cyth1, Cmtm8, Nkapd1, Mapkapk3, Gpaa1, Csk, Vps33b, Agap3, Med30, Ccdc43, Slc1a1, Abhd6,
Mrps15, Dynlt2b, Arid4a, Ppwd1, Qsox1, Slco2b1, Slc25a28, Actr5, Frg1, Smad1, Slc22a5, Tgfb3, Strn, Qdpr, Tpst1, Cstf2t, Ctnnbip1, Dnmbp, Rcor1-2, Plekhg1, Eif2b2, Itpk1, Nxn, Rn50_13_0829.4, Me3,
Osbpl11, Arl16, Slc28a3, Bod1l1, Ly6g6c, Commd7, F8a1, Hacd1, Arhgap8, Ffar4, Ugt1a1, Mrps28, Chuk, Camsap1, Lmf2, Wdr83, Med20, Dusp26, Tulp4, Mfsd11, Slc7a7, Supt7l, Dnai4, Cldn7, Vezt,
Gca, Ccl24, Akap1, Vps26c, Bcs1l, Elk1, Xpnpep3, Cfap52, Rmi1, Ing2, Gigyf2, Med1, Zfp771, Fbxw17, Bivm, Vrk2, Gzf1, Mrps26, Tmem71, Rxrg, Adamts15, Zrsr2-ps1, Sh2d6, Btf3l4, Tmem119,
Stard4, Nmt2, Denr, Atxn2, Tuft1, Dennd1a, LOC102555086, Armcx4, Dok4, Yipf1, Pigu, Elmo3, Srek1ip1, Dusp16, Cnrip1, Ap1s2, Cdhr3, Gpr180, Abcd4, Zxdc, Sphk2, Spata6, Adamts7, Oma1, Hsph1,
Meak7, Ccar1, Ska2, Ces2b, Rab11fip2, Liph, Plekhh1, Tab1, Dhx33, Cdkl2, Sec31a, Agbl5, Mat1a, Sik1, Cgn, Kdm8, Gtf3a, Hikeshi, Tgfbr1, Rgl2, Vps35l, Thop1, Ripk3, Cmah, Prss8,
Dennd2d, Rp9, Slc6a4, Tubgcp6, Bltp3b, Med10, Fam174b, Tfcp2, Irx3, Atg2b, Ess2, Akt1s1, Asrgl1, Pola1, Malsu1, Grhpr, Prkd2, Nphp1, Dsg2, Chst15, Eml3, Csnk1e, Znf865, Ift54, Adck2,
Qtman, Ttl, Meox2, Adi1, Dhrs7b, Phlda1, Atxn3, Ncoa6, Psmc3ip, Cdk10, Amt, Lpin3, Tmem117, Sik3, Tnfrsf26, Wipf1, Mettl22, Fmo5, Gfod1, Suox, Evc, Tmem126b, Usp45, Msra, Dcaf15,
Ppie, Tmsb15b2, Zfp157, Borcs7, Kiaa0586, Bms1, Tmcc3, Alg9, Rarg, Gzmm, Pik3r4, Dusp10, Nbas, Pus3, C2h1orf52, Igsf10, Crebl2, F8, Ppm1m, Wrn, Eef1akmt2, Mcm3ap, Srp14, Igfbp2, Ctsk,
Zfp846, Adpgk, Klhl21, F1M711_RAT, Wdr70, Serpina3l, Usp21, Rbm18, Dnajc18, Phkg2, Gprc5c, Utp3, Nek4, Yju2, Nt5c, Mcoln1, Zfp386, Ptpn18, Tmem87a, Maml1, Exoc8, Nfkbie, Zgpat, Ms4a1, Znrf2,
Vegfd, Metap2, Cxxc5, Fam193a, Stradb, Uimc1, Ppm1g, Nr2c2ap, Cep44, Hlf, Nsg1, Liat1, Sipa1l1, Bbs10, Pgs1, Cd55, Ppil4, Timmdc1, Higd2a, Prkaa1, Sap18, Slc7a6os, Frmd4a, Camk2n1, Mapk8,
Gja1, Bud13, Zbtb45, Med31, Wdr19, G4, Rnf121, Nasp, Slc35e3, Samhd1, Kif26a, Mapre3, Tor1b, Tp53, Krr1, As3mt, Rp2, Mlst8, Mnda, Cog6, Stat5a, Clasrp, Tmem268, Slc11a1, Zfp422,
Map4k1, Asns, Fbxo4, Map3k5, Sgf29, Adcy4, Rpp38, Gclc, Sema6d, Ccdc124, C7h19orf25, Ogfod2, Utp4, Rnf122, Tmem192, Serpine2, Adgb, Crlf1, Trappc14, Fam76a, Pih1d1, Fpgt, Mtmr4, Sstr4, Polg,
Fundc1, C13h1orf21, Brf1, S1pr2, Mthfd1, D3ZWF4_RAT, Trappc9, Jarid2, Nfkbiz, Isg15, Uap1, Magohb, Prmt2ip, Ripor1, Rcn3, Aasdh, Esyt3, Syde2, Pdzd11, Itprid1, Ttc27, Ccna1, Fubp3, Glipr2, Smad3,
Lysmd3, Kif3a, Ift56, Pdlim4, Rbbp9, Smim8, Daxx, Rangrf, Pnpla6, Slc38a5, Pip4k2b, Kiaa1958, Lrch1, Sp140, Mov10, Ift88, Rbm22, Drosha, Tamalin, Stambp, Cdc25a, Rcl1, Ctf1, Echdc2, Ehmt2,
Snrpa, Cks1b, Zfp623, Cd164l2, Dhps, Leo1, Pacsin3, Trim59, Pura, Fgfr4, Mrc2, Rftn1, Snrpd3, B4galt2, Spp1, M0RBP7_RAT, Rhoh, Mef2c, Zbtb14, Srd5a3, Ap4b1, Dalrd3, Coq3, Usp11, T2,
Chst14, Gatm, Dffa, Tmem234, Ddx18, Nt5c3a, Cep162, Dhx58, Snhg11, Dcun1d1, Spns1, Zfp330, Ppox, Aplf, Atf6b, Zfp787, Bok, Rflna, Moxd1, Abi2, Ung, Pcp4l1, Pold3, Ipmk, Tipin,
Zfp503, Klf2, Snap47, Slc7a6, Tbc1d17, Dmac1, Spout1, Med17, Atoh8, Pin4, Fuca2, Tpst2, Cdc26, Med14, Armh3, Lrrc8d, Cimap3, Zfp35, Pcsk5, Nsun2, Snx30, Kdm2b, Fzd6, Kptn, Ndufaf7,
Galnt6, Oxa1l, Aqp4, Ell, Sbno2, Mlh3, Snx11, Lzic, Tsr1, Pcdh12, Aaas, Tada2b, Pigq, Tnfsf13b, Smg7, Osmr, Arid1b, Klc2, Asxl2, Myrip, Cntrl, Fbrsl1, Esrp1, Gfer, Fam167a,
Dtd1, Fam13a, Pde9a, Zfp518a, Recql, Cd247, Tcf7, Mks1, Fbxl4, Mcub, Morc2, Ralgds, Fhdc1, Atp13a2, Lrrn3, Safb, Rbm19, C1qtnf1, Unc5b, Slc25a24, Enah, Ccnjl, Slc37a3, Vps8, Cst6,
Dtx3, Bub3, Mvk, Cep68, Mab21l4, Sumf2, Cplx2, Sephs1, Cpox, Dnali1, Casp9, Trim41, Igsf5, Timeless, Snrpf, Drc9, Dnaaf2, Lrig3, Stbd1, Mmp16, Wdr41, Srr, Etv6, Pomt1, St14,
Pih1d2, B4galt7, Lrrc32, Slc25a19, Dpysl3, Sf3a1, Mpg, Tbc1d31, Itpkb, Naa16, Clec4a1, Zfp617, Prmt5, Gfod2, Shkbp1, Eva1a, Slc39a2, Parp6, Fbrs, Gna14, Exosc4, Synj1, Ofd1, Zfp84, Rgl1,
Nup214, Ank2, Tfrc, Zfhx4, Lars2, Cldn15, Ror1, Mxra7, Gle1, Pex11b, Csgalnact1, Psd4, Plce1, Hdip1, Arid3b, Klhl20, Cul7, Usp3, E2f4, Prc1, Ccdc86, Srcap, Tbck, Ubxn2a, Slc29a3,
Ercc2, Nup50, Tti1, Galnt10, Adrb1, Plekhg5, Dennd2a, Ubtd2, Mb21d2, Gfm1, Tbx5, Cfap161, Kifbp, Deaf1, F1M7Z6_RAT, Tnk1, Sulf1, Atp13a1, Adam33, Papolg, Zfp133, Nkiras2, Cd86, Kif3c, Adgra3,
Eftud2, Rufy3, Srp72, Dpcd, Galk2, Slco1a5, Epha1, Akna, Hddc3, Timm9, Lat2, Ctsw, Rilp, Cutc, Ube2o, Ttc21b, Tmem131, Lck, Aarsd1, Pex39, Spata18, Dus1l, Sgk3, Lrfn4, Kmt5a,
Rgs7, Zfp746, Tchp, B3galnt1, Cyp2d4, Lrrc40, Camkmt, Parn, Arhgap6, Nipsnap1, D3ZVX5_RAT, Ptgs1, Rara, Lrrc51, Tp53i3, Ifnlr1, Mark4, Uqcc6, Ptafr, Rgs22, Siglecf, Grhl2, Src, H6pd, Gstt1,
Hps4, Orai1, Styxl1, Tox4, Sgsm2, Gfra3, Atg13, Plekhg3, Rita1, Inafm1, Arhgap22, Tead4, Plekhn1, Rraga, Sike1, Cblb, Ccdc57, Mplkip, Id4, Vamp1, Ttc23, Insr, Mob1b, Arf2, Paf1,
Ssbp1, Ttc32, Slu7, Fam76b, Ift43, C6, Tm7sf3, C5ar1, Nr2f2, Cfap141

Genes annotated directly: confidence 2, BodyMap | confidence 1, MIT (2943):
Nit1, Mrpl41, Nf1, Mgst3, Jam2, Casp12, Tmx3, Itgb6, Rbm17, Ruvbl2, Bola2, Abhd5, Afdn, Txndc9, Usf1, Mrpl18, Gpt, Tnip1, Lars1, Lamtor1, Pi4kb, Sarnp, Tspyl1, Eps8l1, Zfp110,
Rbms1, Galnt18, Tbc1d22a, Mettl9, Sema3g, Zfp638, Coro1c, Ncf1, Pafah2, Emc3, Bnip3, Ctcf, Terf2ip, Apol3l1, Nck2, Mapk1, Rtel1, Fbxo28, Furin, Clic3, Rheb, Ilf2, Arhgap5, Dguok, Ube2l3,
Setd3, Pccb, Pgrmc2, Thoc1, Tmem252, Mat2a, Slc38a10, Myo9a, Ooep, Hsd3b7, Sfta2, Nup88, Nudt21, Nifk, Wsb1, Klhl5, Dennd4a, Slc8a1, Uhmk1, C10h16orf89, Ptprk, Eif1a, Wdr26, Oxsr1, Pbrm1,
Dnajb2, Slc12a4, Cpm, Fcho2, Akap8, Csnk1g2, Tp53i11, Thrap3, Pdzd2, Puf60, Lin7c, Memo1, Sri, Srsf11, Pik3r3, Tbc1d2b, Hipk2, Smc3, Flrt3, Cbx5, Stip1, Nars1, Oaf, Aldh3a2, Gabarapl2,
Ppp6r1, Mcfd2, Rras2, Dnm2, Retsat, Trappc6b, Fh, Arhgap29, Sft2d2, Eif3m, Ube2d2, Hrct1, Fbh1, Znrf1, Kcne2, Dnajc1, Hsdl2, Snap23, Ifi44, Arpc1a, Commd4, Tmem208, Plaa, Cd47, Bmp6,
Cdk2ap1, Mif4gd, Dcaf8, Ubr5, Sft2d1, Golph3, Parp1, Ufsp2, Trappc3, Decr1, Yes1, Os9, Chp1, Map4k5, Zfp68, Tbx2, Il15, Zranb1, Nrbp1, Pqbp1, Cp, Rab3gap1, Eif4a3, Pan3, Ppp3ca,
Mtrex, Fam8a1, Cux1, Bbip1, F3, Usp47, Arl15, Nit2, Picalm, Suclg1, Ube2m, Prkacb, Lrrfip1, Taf10, Fdps, Dhx9, Atp2a3, Ubr2, Adam9, Fgfr3, Bltp2, Atg3, Erh, Tasor, Ggta1,
Kif5b, Pten, Dst, Trpc4ap, Nrdc, Abcd3, Spint1, Arrb1, Rer1, Zdhhc2, Mesd, Epn1, Tmem41b, Me2, Acadl, Magi3, Sik2, Ric1, Acin1, Ube2j1, Setd2, Creb3l2, Actr1a, Hmgcs1, Psmc4,
Wwc2, Marchf5, Sec22b, Xpo7, Mycbp, Gna12, Cped1, Sra1, Ddx21, Ogdh, Tmem230, Arrdc3, Pwwp2b, Krit1, Slc6a14, Fyttd1, Tapt1, Erp29, Tmem183a, Mpst, Tspan14, Atox1, Ccdc17, Marchf2, C1qa,
Arpp19, Capza1, Dbnl, Smu1, Dyrk2, Mme, Rasgef1a, Phactr2, Mrpl17, Stard13, Vdac1, Arl8a, Wdr33, Pgm2l1, Mysm1, Ssr3, Tf, Afap1l1, 6430548M08Rikl, Rnf146, Pdcd10, Bmp4, Rbm6, Arfgef1, Slc16a1,
Herc2, Gid8, Tmem179b, Cystm1, Apc, Bmp2k, Rabgap1, Supt6h, Mrpl23, Slfn2, Chd4, Zc3h7a, Lonp1, Aph1a, Ykt6, Zbtb38, Gpihbp1, Tmem140, Pdlim2, Babam2, Cert1, Plbd2, Crebbp, Lamb1, Ptprj,
Ints13, Hnrnpul1, Ube3a, Ormdl3, Nup153, Gatd3a, Pcna, Snx6, Clk3, Zdhhc20, Dnajb9, Cebpg, Ndufs3, Prpf38a, Hint2, Commd8, Sec11c, Atp6v1f, Eva1b, Rab14, Tm9sf4, Zmynd11, Hipk1, Psme2, C1qtnf7,
Ext2, Pdlim1, Cdc27, Alas2, Shc1, Nfyc, Prkcsh, Atp5mc1, Acvr2a, Ece1, Rb1cc1, P2rx4, Akirin1, Inmt, Cfap44, Jak1, Nfib, Tmem248, Ap3m1, Cand1, Fnta, Fbxo6, Hbs1l, Blvra, Papola,
Rplp2l2, Cab39, Resf1, Limd2, Dnaja4, Dnaja3, Tnfsf13, Elovl7, Dnajc14, Ankrd13c, Exoc5, Uba3, Ccz1, Rbm7, Rasa1, Dido1, Lrrk2, Ghitm, Atp6v0e2, Rnf149, Arpc5l, Bmi1, Ift20, Clpb, Psmg4,
Ctss, Pacsin2, Cnot2, Naa20, Usp5, Tent5c, Tmpo, Gzma, Ptgfrn, Ifi44l, Casc3, Gimap7, Commd6, Fzd1, Clic4, Vps52, Pja2, Cct7, Tmem147, Tlnrd1, Sec24c, Akap13, Crlf3, Hnrnpm, Marchf8,
Sec61b, Lama4, Hp, Smdt1, Ywhag, Atf5, Efnb2, Gtf2b, Sdr39u1, Hdac1, Specc1l, Septin11, Stt3b, Rbbp7, Cyb561, Cdo1, Vipr1, Etnk1, Apol11a, Gng10, Capn7, Elp3, Olfml2a, Prkci, Iws1,
Rad21, Atp5mk, Fnbp4, Sdc4, Arhgef26, Cwc15, Elovl5, Ednra, Cox20, Saraf, Mmp15, Chchd1, Acaa2, Ptk2, Fkbp3, Ndufs7, Nelfcd, Lrig1, Mafk, Akap8l, Stom, Med23, Cxcr4, Plekhj1, Fam117b,
Kars1, Mtmr3, Ankrd1, Agap1, Eprs1, Calu, Notch1, Rcn1, Ankfy1, Pdcl3, Rnf7, Rab3ip, Psmd7, Vrk3, Spcs2, Upp1, Leprotl1, Dnajb1, Mia2, Ralgapb, Pik3c2a, Klf10, Sec11a, Slit3, Dcaf6,
Fli1, Farsa, Hs6st1, Arl6ip1, Nnat, Junb, Aftph, Arfrp1, Nom1, Macroh2a1, Ccdc47, Kiaa1191, Zfp148, Cdc37, Ddx46, Selenok, Pkn1, Smarca2, Ppm1f, Nfkb1, Ubr3, Tgoln2, Atg4d, Nln, RT1-CE16,
Tra2a, Klhl11, Ifnar1, Insig1, Rnf10, Mamdc2, Rab35, Map4k3, Rfk, Fxyd3, Itgal, Cnih1, Vav3, Eid1, Ccnd3, Fads2, Pbxip1, Lxn, Lrrc8b, Lhfpl6, Mapre1, Akt1, Impdh2, Stk38, Gnl3,
Rpl7l1, Tial1, Nop56, Dpp7, Eif2a, Gstm1, Galnt1, Sertad1, Rpa1, Pals1, Tbc1d23, Zyg11b, Plac8, Klhl9, G0s2, Dab2, Klhl24, Pja1, Dele1, Etv3, Nr1h2, Nkd1, Rnf40, Elk4, Slco4c1,
Rapgef2, Gtf2e2, Mettl3, Ap2s1, Coq10b, Lamb3, Npw, Rapgef6, Pef1, Anapc15, Usp8, Trim33, Supt5h, Dync1h1, Akap11, Irf1, Cdipt, Cyp2f4, Aga, Ak2, Usp16, Gimap6, Acer3, Ncln, Dctn4,
Arl2bp, Klf4, Necap2, Baz1b, Mpc1, Trip12, Mier1, Smad2, Dusp3, Fam20b, Axl, Becn1, Atp6v0a1, Rab6a, Lrch3, Arsb, Myh10, Tardbp, Dyrk1a, Itgb2, Wdr45b, Dctn3, Crat, Gatad2a, Lurap1l,
Coa3, Bet1l, H2az1, Creb3, St3gal4, Ephb4, Psmd5, Map2k1, Mob4, Slc38a2, Cpsf6, Fryl, Psmd2, Rela, Ndel1, Atrnl1, F1LNG6_RAT, St3gal2, Mxra8, Cfap36, Gmps, Rnf141, Immt, Ubtf, Pdp1,
Tbl1xr1, Hdac5, Hspa9, Sirt5, Alad, Pum2, Tnpo3, Sptlc2, Stx8, Mrpl54, Coro1a, Xpnpep1, Atp6v1h, Psmd4, Marchf6, Ddb1, S1pr1, Ciao2a, Smarcad1, Srp54a, Txndc5, Pcolce, Lats1, Ptbp1, Mrps18b,
Cept1, Hip1, Sh3pxd2a, Akr1b1, Flnb, Irf9, Paxbp1, Mex3c, Bcl2a1, Kat6a, Lox, Dock2, Gramd2a, Tspan2, Mrps7, Hacd3, Ppp1r2, Aldh6a1, Mgrn1, Eif6, Rmdn2, Dld, Dnaja2, Psmd6, Parl,
Ndufb3, Mgll, Tsg101, Rala, Nol7, Nras, Nap1l4, Atg12, Sh3gl1, Ccser2, Schip1, Emc10, Naxd, Rab10, Mbtps1, Jmjd8, Lrrc8a, Usp9x, Olfml3, Sidt2, Tnnt2, Stard10, Ldlr, Ncstn, Ptp4a3,
Gadd45a, Rgs10, Sulf2, Pcf11, Optn, Osbpl5, Mrps21, Ubp1, Grb2, Atp2a2, Tma7, Tcp1, Bsdc1, Entpd4, Adar, N4bp2l2, Dctn5, Cyb5r4, Fam13b, Msl2, Uaca, Pdcd4, Pbx2, Klf3, Ano6,
Tut7, Arhgef1, Itsn2, Hgs, Dennd5a, Papss1, Bend7, Gnai3, Oga, Wdr75, Golga7, Paip2, Dynll2, Pias2, Snrnp48, Cisd1, Foxf1, Nrbp2, Bptf, Tcn2, Adgrl3, Ccn5, Epb41l5, Pink1, Acox1,
Ncoa1, Grpel1, Mccc2, Ldlrad1, Casp1, Ushbp1, Cnn1, Hgf, Glod4, Tspan3, Sap30l, Podxl, Polr1d, Ckb, Aplnr, Zfp91, Sec14l1, Taf1d, Cmpk1, Nucb2, Man2b1, Stat1, Snrk, Blvrb, Scube2,
Arhgap45, Manf, Anp32e, Trip11, Adcy7, Kpna3, Sirpa, Cript, Vgll4, Eif2s1, S100a16, C19h19orf53, Myct1, Elk3, Ddx1, Sun1, Gfpt1, Xpo6, Ctps1, Vps41, Acaca, Zfp292, Eif2b5, D4A7B1_RAT, Prkch,
Sdc2, Dek, Nsfl1c, Sigmar1, Npdc1, Polr2b, Polr2f, Scaf11, Zmat2, Eif2ak2, Psmd12, Lta4h, Pnrc1, Dapk1, Comt, Odc1, Man1a2, Scaf8, Fbn1, Plxnb2, Rhoj, Rbm42, Grb10, Clptm1l, Micu2,
Endod1, Fnbp1l, Zfp644, Cbfb, Dcaf11, Ptpra, Zranb2, Ggnbp2, Pcmtd2, Rbmx, Uqcc3, Cpsf7, Stk11, Tex261, Ppp1r12a, Serpinb1a, Ptprm, Bicd2, Tpp1, Atp6v0b, Hdac3, Mkrn2, Pin1, Csgalnact2, Ndufa11,
Tmem167a, Ddx42, Cope, Klhdc2, Fip1l1, Psma4, Lgalsl, Ankrd46, Serp1, Lrpap1, Cops4, Mapkapk5, Rrp36, Wdr45, Vcpip1, Ppp6r2, Fam120a, Dhrs3, Oser1, Cdkn1b, Zfp146, Rap1a, Klf9, Mfsd1, Fbxl5,
Aimp1, Septin7, Fubp1, Lap3, Rab12, Rexo2, Ifi47, Dennd3, Frmd6, Larp4b, Snx9, Dock8, Il11ra1, Lpin2, Ndufa8, Tmem33, Alyref, M0R6W5_RAT, Tomm6, Lmna, Ndufb11, Cyfip1, Map3k11, Epc1, Nid1,
Cnot1, Slc25a11, Wasl, Ogt, Manbal, Txlna, RT1-CE7, Srsf1, Mars1, Pdgfrb, Cd24, Psmd1, Btg3, Acsl4, Dlc1, Tm9sf2, Suclg2, Gsr, Setd5, M0R8A4_RAT, Slc25a36, Vti1a, Xpr1, Trir, Tm9sf1,
Ankzf1, Sh3d19, Tst, Arnt, Magoh, Ckap5, Dhx15, Camk1, Psmb10, Pcyt1a, Nectin3, Usp15, Kbtbd2, Ankrd50, Rps6kb1, Dipk2a, Mink1, Appl1, Dpy30, Mpzl1, Arl6ip5, Hpgd, Heph, Kank3, Ndufa2,
Ube2q1, C1galt1c1, Pcyox1, Aars1, Erlec1, Qrich1, Aco1, Pold4, Scand1, Adam19, Dcun1d5, Ndufa10, Eml1, Tomm22, Ralgapa2, Snx17, Gimap4, Cdr2, Ppp4r3a, Cers4, Ctbs, Plscr4, Csnk2a1, Htra1, Ndufv3,
Ss18l2, Ptbp3, Cyc1, Dusp6, Nsd1, Larp1, Ing4, Kdm2a, Ccng1, C2cd2, Cdk17, Abi3bp, Retreg3, Strbp, Dram1, Pygb, Txnl1, Por, Dynlrb2, Caprin1, Stxbp6, Fyco1, Tcirg1, Efnb1, Csnk1d,
Ube2r2, Esd, Ppp1r15b, Hexa, St13, Slc66a3, Lum, Taf6, Rfc1, Exoc3, Ptpn13, Cebpa, Tmem106b, Nbn, Tie1, Tbk1, Fat1, Polr2g, Bcat2, Prkcd, Mrpl14, Nsmaf, Taf7, Celf2, Xpnpep2,
Adnp, Ergic2, Hadh, Exph5, Psen1, Hnrnpul2, Srpra, Scgb3a1, Pnn, Slc30a5, Rc3h2, Eloa, Psmb7, Oxct1, Ccnt2, Trim5, Cfl2, Cct8, Xpot, Lrrfip2, Fbxo38, Commd9, Urgcp, Atxn10, Msmo1,
Slc22a23, Clpx, Xiap, Daam1, Fbxo8, Gapvd1, Ptpa, Map2k2, Ctdspl2, Ilrun, Cdc42bpa, Slc20a1, Dazap1, Hnrnpdl, Rab31, Rnh1, Gnb4, Washc2c, Poglut3, Vps35, Skil, Supt4h1, Ube2i, Anapc1, Sbno1,
Dop1a, Sgms1, Mvb12a, Impa1, Pdzd8, Utp6, Rnf41, Gyg1, Pgm2, Rest, Atp8a1, Pgpep1, G3bp1, Atp5mk-ps2, Ncbp1, Rasal2, Nfat5, Arap1, Prpf19, Pdgfb, Psmf1, Sf1, Emc2, Stard9, Npr1,
Inpp5a, Arl4a, Zfp24, Clns1a, Micos13, Il10rb, Naa15, Sh2d4a, Rnf19a, Ppm1a, Rnf167, Lztr1, Psmd8, Bud31, Sar1b, Smchd1, Cdk4, Naxe, Marcks, Tmem128, Angptl2, Tnfsf10, Mindy1, Lgals3bp, Ppp2r5a,
Cdc5l, Adamts10, Orc4, Dnajc13, Bcl2l2, Pcnp, Pias1, Eapp, Uso1, Phldb2, Nnt, Pds5a, Washc5, Ptgr2, Tatdn2, Rn50_14_0846.1, Ptprc, Nck1, Mrpl13, Vps26b, Lrp1, Plekho1, Anapc13, Prkaca, Stard7,
Tmem123, Ccnc, Tmod3, Pa2g4, Stk4, Ap3d1, Cnppd1, Tmco1, Lrba, Rtn3, Cbx3, Atf2, Arfip2, Kmt5b, Ss18, Ldb1, Ercc6l2, Pald1, Mvp, Ids, Mrpl58, Fads1, Dnajb4, Celf1, Parp14,
C18h18orf32, Atxn7l3, Snrnp200, Herc6, Ate1, Uhrf2, Tpr, Eif3l, Smim14, Tgfbr2, Lyn, Hspd1, Polr3k, Prrc2b, Nisch, Mecom, Ahr, Erbin, Sort1, Faxdc2, Atp11a, Tp53inp2, Zc2hc1a, Yeats4, Spred1,
Polr2k, Mtmr6, Cytl1, Cfap20, Ip6k1, Mlx, Arih1, Mrpl34, Rbbp4, Ppp4c, Pgam1, LOC100911110, Stat5b, Smc6, Cd200, Numa1, Sbf2, Lpcat3, Sema3e, Zmpste24, Ppp4r1, Cluh, Hsd17b11, Stat6, Sdr9c7,
Tnpo1, Ralgapa1, Washc3, Mydgf, Zeb1, Erg, Kat7, Abhd2, Cytip, Ssu72, Scarb1, Akr1c14, Ilkap, Akt2, Ralb, Tef, Sec61g, Id3, Elavl1, Stag1, Cdadc1, Sumo1, Acadvl, Igfbp5, Ube2j2,
Eif3c, Col4a2, Arid2, Pi4k2b, Hax1, Col5a2, Phb2, Ptprf, Nufip2, Cnep1r1, Phf20l1, Eif3g, Dram2, Bag1, Ube2s, Mtmr2, Cdc23, Pdgfra, Ppp2cb, Ugp2, F1M5V3_RAT, Ca2, Akap9, U2surp, Sec63,
Sub1, Filip1l, Erp44, Mtdh, Mtus1, Esm1, Hmcn1, Rab18, Ndufb5, Ankrd13a, Epb41, Reep5, Mcmbp, Rars1, Tapbpl, Atic, Arf6, Trim35, Shoc2, Chmp5, Dnaja1, Ndufb4, M0RDP8_RAT, Acsl5, Rabl6,
Hsd17b4, Prpf8, Hnrnpr, Uqcrfs1, Eri3, Itga8, Amd1, Araf, Ctsf, Sf3b3, Slc25a20, Ppp1r14a, Sacm1l, Mrpl27, Gja5, U2af1, Ctbp2, Usp24, Ivns1abp, Pcmt1, Uvrag, Rbis, Sema6a, Pfdn1, Zeb2,
Gde1, Acsl1, Hyal2, Irf7, Ptprd, Ltbp2, Ppp4r3b, Tm9sf3, Tnfrsf1a, Cox8b, Snx5, Armc1, Tmem243, Nub1, Notch2, Prickle2, Mrpl52, Prxl2a, Rab3gap2, Rab1b, Nampt, Aprt, Cadm1, Cflar, Tcerg1,
Cdc42ep4, Ddi2, Cs, Capg, Arhgap21, Ociad2, Atp6v1c2, Abcf3, Epm2aip1, Sumo3, Ist1, Map4k2, Ccn3, Ep300, C1h11orf98, Ccdc50, Morc3, Lmo2, Tsnax, Thra, Abcg1, Ndrg2, Golm1, Itpr2, Trappc13,
Cast, Pcnx1, Nucks1, Msln, Ttc9c, Washc4, Pdcd6, Npr3, Mylk, Pdhb, Foxn2, Dnaaf9, Fam168b, Orc3, Psmc2, Bmp1, Nherf1, Spg21, Gcdh, Clasp2, Ibtk, Itpa, Atp6v1e1, Loxl1, Adarb1,
Pdpk1, Slain2, Stk17b, Trafd1, Rsrc2, Agrn, Angpt1, Ash1l, Snx2, Piezo2, Arfip1, Sema3b, Coq8a, Gtf3c3, Ptges3, Dnpep, Cybb, Grsf1, S100a13, Rufy1, Unc50, Tnks, Wbp1l, C1s, Psmb5,
Plxnd1, Mat2b, Krt18, Spag9, Ctbp1, Sin3b, Mllt10, Rn50_7_1164.1, Nrp2, Dynlt3, Ankh, Pank2, Elp2, Ccdc9b, Cdk16, Ephx1, Srsf10, Sae1, Pnpla8, Adgrl4, Ahctf1, Sntb1, Spcs3, Hmbox1, Trappc8,
Ltbp4, Usp25, Glrx3, Acot9, Sec23b, Lims2, Hsd17b12, Usp22, Wnk1, Spon2, Drap1, Dennd4c, St3gal1, Pum1, Zfyve21, Aup1, Fuca1, Rapgef1, Rev3l, Ranbp1, Rin2, Apbb2, Ndufs1, Uqcrq, Fbxo7,
Fxr2, Gsta1, Prkar2b, Rap2c, Ttc3, Rnf220, Prpf38b, Sdhd, Riok3, Aasdhppt, Suds3, Egfl6, Setx, Cidea, Clcn3, Ppp6c, Ca8, Ccng2, Alpl, Marchf7, Ranbp2, Slk, Synm, S100a8, Sdhaf2,
Tra2b, Itga6, Lmbrd1, Chd1, Timm23, Oasl2, Aldh9a1, Thoc2, Stim2, Zcchc7, Fam107b, Rnf181, Myo5c, Sumo4, Dnajb11, Kdsr, Cpd, Mdm4, Bag6, Srsf3, Adss2, Tcf4, Ociad1, Ankhd1, Cyba,
Hltf, Ajuba, Gng12, Smarcc2, Usp7, Tor1aip2-2, Ifnar2, Dgkz, Gtf3c1, Fgfbp1, Dsp, Sppl2a, Sgta, Dnase2, Fbxo22, Ypel5, Ube2h, Nop53, Cd53, Tnni3, Pmm2, Mpc2, Trim28, Glyr1, Ube2v1,
Efemp1, Sf3b2, Bpgm, Sdf2, Zhx1, Ipo9, Dync1li2, Klhdc3, Fbxl20, Cdk7, Septin9, Psmb2, Itfg1, Atp1a2, Secisbp2l, Kdm3b, Snd1, Rad23b, Atp6v1b2, Gnl3l, Kxd1, Fcf1, Ptov1, Cybrd1, Ublcp1,
Anapc4, Rad23a, Ttc17, Skic8, Lgals8, Phf3, Mlf1, Abi1, Mrps25, Use1, Raf1, Tsn, Ndst1, Luc7l3, Scoc, Zbtb35, Veph1, Lsm14a, Tnfrsf1b, Nr3c1, Kpna6, Thbs1, Bcl10, Lrrc59, Lrp6,
Akap12, Hspb8, Scpep1, Chd2, Gipc1, Pes1, Lpcat1, Ermp1, Zkscan1, Stxbp3, Agpat2, Plrg1, Snrpg, Rock1, Dbndd2, Ccny, Wwp1, Nedd4l, Sdhaf4, Raver2, Mx2, Psma3, Sf3b5, Prcp, Slc6a6,
P4ha1, Guk1, Nckap5, Ndufb6, Egln2, Rai14, Nr1h3, Tmbim4, Myo9b, Pla2g2d, Ik, Adsl, Bzw1, Ythdc1, Clip1, Rab9a, Jpt1, Mrpl3, Camk2d, Mpzl2, Skap2, Dpf2, Nek7, Appbp2, Abce1,
Gpatch11, Glrx2, Akirin2, Napa, Actg2, Ezh1, Metap1, Ebag9, Rnf145, Rnf14, Colec12, Hm13, Dll4, Poldip2, Cct2, Ndfip2, Nod1, Ttc1, Phactr1, Mrc1, Tdp2, Tns2, Cdk13, Hspg2, Ola1,
Ankrd17, Trio, Tacstd2, Kat2b, Patj, Supt16h, Eef1d, Pdcd6ip, Myh14, Nmd3, Golga4, Dlst, Ryk, Golgb1, Prom1, Mef2a, Prpf3, Arhgap18, Mxi1, Pogk, Rab21, Rabggtb, Commd3, Emc7, Myo1d,
Sdc3, Eif3el1, G3bp2, Rgs5, Dnajc3, Trim21, Usp19, Cacybp, Aamp, Osbpl8, Lamtor5, Rtn4, Srebf2, Copg1, C1qb, Maoa, Igf2r, Napg, Cdc42bpb, Tmem109, Dync1li1, Cd164, Plekha1, Sugt1, Cops8,
D3ZC89_RAT, Mpp7, Golim4, Chmp1a, Mylip, Phf21a, Ift46, Rasa3, Hipk3, Atp9b, Ints8, Vmp1, Kdm1a, Khdc4, Ldlrap1, Flii, Lamc1, Atl3, Tmed9, Tnrc6a, Stx6, Rab28, Ehd1, Aco2, Rxra,
Pdlim3, Slc23a2, Nxf1, Atad1, Tlcd4, Yipf4, Vsir, Eif5, Bkgd, Smarcd2, Abhd14b, Oaz2, Ednrb, Osbpl9, Tbx3, Mtx2, Ndufs8, Ggcx, Stx7, Abhd4, Smad6, Limd1, Ndufs4, Arhgef10, Pigk,
Cat, Ppp4r2, Ormdl2, Tbc1d20, Ndufv1, Fgd5, Kcmf1, Ythdf2, Snx10, Msl3, Cfh, Erap1, Dars1, Lrrc58, Senp6, Tprg1l, Nfe2l2, Prpsap1, Peli1, Plpp1, Lypla2, Maged1, Gna13, Lsr, Ppil2,
Ngly1, Birc6, Psmc6, Wwtr1, Edem3, Cdc42ep1, Gja4, Glipr1, Pfkfb3, Csnk1g3, Faf1, Maea, Ifrd1, Vps4a, Itga4, Ifi35, Bdp1, Wdr48, Srrt, Atp13a3, Cbl, Leprot, Zzz3, Uggt1, Agps,
Stoml2, Crim1, Mrpl28, Plec, Cyth3, Cbx1, Pnpt1, Polr2e, Ufc1, Cggbp1, Stk24, Eif1ax, Cpne3, Ginm1, Szrd1, Baiap2, Cds2, Uqcrc1, Tspan15, Plxdc2, Mlf2, Kdm4a, Slbp, Fbxw11, Cyth2,
Tab2, Il4r, Git2, Cmklr1, Herpud1, Tp53bp2, Itpr1, Chrac1, Pip4p2, Zdhhc3, Atp6v1c1, M0R9G9_RAT, Ggh, F1LWK7_RAT, Ube2f, Cul4a, Hmox2, Mgat2, Crispld2, Ash2l, Vta1, Rab11a, Cdc123, Kank2, Sypl1,
Fxyd1, Lsm3, Smim10l1, Tmem176b, Vamp5, Zfp715, Ttc14, Nqo1, Dmxl1, Tmem165, Trappc2l, Kit, Fgfr2, Otud4, Adipor2, Pygl, Ddx47, Psmd11, Eif4e2, Vezf1, Ubqln1, Cavin3, Timm44, Ano10, Sav1,
Wdr13, Mapt, Wsb2, Capn1, Phaf1, Dock9, Chtop, Leng8, Arfgap2, Pdha1, Wwc1, Hif1a, Tceal8, Grk2, Phf20l1-2, Smarca4, Tmem87b, Ppp3cc, Hibadh, Zmym2, Ogfrl1, Rock2, Myl7, Kansl1l, Dock4,
Pfkl, Ackr5, Prelid3b, Hyou1, Slc30a9, Mcc, Gpam, Chordc1, Reck, Bcas2, Tbc1d22al, Dock1, Ppfia1, Kdelr2, Vps26a, Prkar2a, Pspc1, Hars1, C3, Atrn, Got2, Smad7, Abca8a, Dgka, Plac9,
Rasip1, Tcea1, Ppid, Tmed5, Zzef1, Igfbp6, Ric8a, Unc93b1, Acly, Clptm1, Stk25, Gnpat, Arpc4, Parp9, Yy1, Ddhd2, Nudt5, Lman2, Smc1a, Isca1, Tcf25, Sp1, Ackr3, Kctd10, Rgcc,
Zfp207, Eif3a, Ran, Vldlr, Pard6b, Mid1ip1, Mpv17, Cul1, Amotl2, Ppa1, Nop58, Gsap, Ufd1, Cdc50a, Copz1, Zfp637, Hadha, Plekhf2, Dennd2b, Vasp, Pex2, Txndc12, Chek1, Cr1l, Inppl1,
Pld3, Mybbp1a, Atxn1l, Gbp7, Kidins220, Snx18, Hectd1, Zwint, Myo1f, Ptpn2, Rtcb, Ndufs5, Slc39a7, Rps21-2, Psma5, Xpo1, Abca1, Vamp7, Slc12a2, Pkd1, Shroom4, Nhlrc2, Maged2, Syap1, Maf1,
Abca5, Azi2, Acadm, Snx14, Psmd3, Fbxo9, Ptpn6, Ldhb, Lypla1, Blmh, Pcolce2, Mrps16, Cox16, Bcl7c, Tmem47, Nomo1, Zfyve9, Pdlim5, Dtx3l, Parg, Wtap, Elf1, Kmt2a, Btbd3, Psmd13,
Spryd7, Il17ra, Smurf2, Adgrg6, Nme1, Dync1i2, Kdelr3, Hhip, Stam2, Plekha2, Ppp1r11, Ap3b1, Copg2, Ankmy2, Plat, Cnot6l, Far1, Esco1, Tbpl1, Cemip2, Cltb, Gosr2, Nfix, Atp5pf, Dhx40,
Sh3tc1, Tmem132a, Pigp, Tspan31, Pxk, B3gat3, Nr2f6, Rpl31l4, Yipf6, Ctsc, Trap1, Chmp2b, Gimap8, Tcta, Cdk5rap3, Prpf40a, Rapgef5, Krcc1, Pygm, Acat1, Rbm4, Ei24, Ensa, Taok1, Cmtm6,
Tjp2, Ubald2, Gpr146, Rbpms, Flot2, Tc2n, Churc1, Col14a1, Anxa3, Fbxo3, Syngr2, Otud5, Pcdh18, Psip1, Gimap9, Rsu1, Wls, Prkdc, Snx13, Spop, Uxt, Rrn3, Vcl, F1LYJ1_RAT, Rn50_1_1359.1,
Cpt1a, Steep1, Gucy1b1, Kdm3a, Lrp5, Exosc10, Eif2s2, Rnf139, Kiaa0232, Ndfip1, Ptcd3, Evi5, Pbx1, Wac, Plk2, Cxadr, Pam16, Camsap2, Nadk, Chchd3, Jcad, Azin1, Mbip, Rab38, Garre1,
Rnf13, Gbe1, Stat2, Calml3, Rbck1, Tspan1, Lrpprc, Crebzf, Spopl, Eif3j, Psmc1, Nr2c2, Ttc7b, Pnisr, Cdk2ap2, Borcs8, Slc71a2, Efcab14, Ppic, Commd1, Dock5, Ppp2r2a, Kpna4, Ipo5, Gtf2i,
Ablim3, Kras, Tlr4, Mdm2, Sipa1, Clk4, Cct4, Naaa, Diaph1, Ubxn6, Cog3, Gak, Ganab, Wdr82, Hes1, Efna1, Bltp1, Dpp8, Carhsp1, Hdac2, Rnf187, Ltbr, Tbc1d9b, Mpnd, Serpinb6b,
Ccl5, Mob2, Pggt1b, Zc3h15, Cd44, Tbcd, Sec62, Sf3b6, Eps8l2, Timm17a, Ahsa1, Tmem134, Twf1, Crk, Tmem256, Ppp1r16a, Ubl3, Dlat, Acsl3, Apmap, Tfpi, Dgat2, Ndufc1, Atp2b4, Mapk14,
Osbp, Scn7a, Trim8, Arb2a, Rbm5, Ltap1, Stmp1, Atp9a, Tjp1, Sh3bp4, Rnps1, Smim15, Zbtb4, Mapkapk2, Cxcl16, Cul3, C17h6orf62-ps1, Amotl1, Usp32, Eci1, Zfp266, Ankrd44, Stub1, Coa5, Hspa4,
Impact, Dmpk, Luc7l1, Zfand6, Lipa, Rgs12, Ptpn12, Mtmr12, Fndc3a, Tomm20, Brd1, Flvcr2, Cdc42ep3, Crebrf, Gnaq, Ipo7, Nbr1, Ints6, Tmcc2, Rnf4, Cald1, Crls1, Jmjd1c, Arglu1, Eml4,
Abhd17a, Ice1, Mapkap1, Lamtor3, Tmx4, Eif3i, Yap1, Usp33, Perp, Tmem223, Ghr, Myof, Bap1, Anapc2, Etfa, Clint1, Dnajc7, Nsmce4a, Mga, Ncaph2, Mis12, Tpd52l2, Arhgap35, Polr2j, Itga3,
Exoc4, Tnpo2, Phyh, C1r, Tmem50b, Sh3glb1, Msi2, Usp14, Btbd7, Eno3, Mmadhc, Zfand5, Cdk14, Xrn2, Man2a1, Ktn1, Snrpb, Idh1, Lama3, Arih2, Ubr4, Yipf5, Dvl1, Smim7, Gng5,
Phip, Golga5, Snx25, Socs5, Ecpas, Ppp1r3c, Amigo2, Sirt2, Rbm26, Tram1, Sbds, Selenos, Bckdk, Mapk1ip1l, Lamc2, Mark3, RT1-T24-4, Gbf1, Ankrd40, Mgat1, Fkbp4, Atf6, Prpf4b, Trim3, Txndc15,
Ctla2a, Skic3, C17h5orf24, Cant1, Gcc2, Dynlt1, Idh3a, Bank1, Nipal2, Ccdc127, Cog4, Stx4, Sdhc, Rps18l1, Gart, Ppp2r5c, Mospd2, Cct3, Zfx, Cc2d1b, Sdha, Nostrin, Psmc5, Efhd2, Copa,
Scamp2, Cops2, Ppp1r14b, Pik3r1, Trak2, Cdc42se2, Lactb2, Ube2q2, Etfrf1, Susd6, Egln1, Cul5, Fkbp9, Pafah1b1, Dtx4, Ube2e3, Nckap1, C19h1orf198, Add3, Pim3, Gnptab, Grk5, Rpe, Lonp2, Des,
Dpp4, Il1r1, Snx33, Ndufb7, Fem1b, Fam171a1, Pitpnb, Cd2ap, Cd38, Inpp4a, Soat1, Tmem176a, Plxna2, Atp2b1, Rbl2, LOC680227, Tmem43, Dlg1, Myo6, Fbxo11, Zfp869, Sp110, Cndp2, Irf2bp2, Mfng,
Dip2c, Phpt1, Sptlc1, Coq9, Vps36, Sash1, Slmap, Adk, Rbpj, Cops7a, Snapin, RT1-CE10, 2510039O18Rikl, Rab5if, Ube4a, Gba1, Uqcrc2, Rcn2, Mxd4, Txnrd1, Sntb2, Pi16, Prdx3, Eif3d, Rmnd5a,
Man1a1, Efr3a, Rig1, Nfia, Mrps18a, Foxp1, Myo1b, Colgalt1, Enpp5, Enpp3, Rida, Col6a5, Snrpb2, Galnt11, Dnajc8, Parp3, Prdx4, Lpar6, Mon2, Ybx3, Ppfibp1, Prkaa2, Ssb, Fendrr, Tm2d2,
Rit1, Acap2, Ranbp3, Lman1, Slc39a4, Ptbp2, Ankrd10, Dpy19l1, Anxa11, Mrpl20, Mbd2, Arrdc1, Trib2, Alkbh3, Tgfbr3, Cfd, Cnot8, Plet1, Myo18a, Abhd12, Slc25a17, Selenot, Ap2a2, Dcaf13, Sod2,
Neb, Cdk12, Rmdn1, Ncoa3, Cdc42bpg, Reep3, Ltbp1, Peak1, Sox13, Ccdc80, Map2k4, Vtn, Nutf2, Tent2, Klc1, Pdcd7, Ppl, Pros1, Ide, Cyp27a1, Cmtr1, Tm6sf1, Api5, Taok2, Eif2ak1,
Ifi27l2a, Pttg1ip, Arfgap1, Brcc3, Psmb6, Ireb2, Rcsd1, Atf7ip, Gbp2, Klhdc10, Relch, Gsto1, Enpp2, Scfd1, Plscr1, Trappc11, Sec16a, Bckdha, Rnf213, Elof1, Flt1, Gatad1, Ostf1, Tiparp, Tpd52

Term: lung
One of the usually paired compound saccular thoracic organs that constitute the basic respiratory organ of air-breathing vertebrates.
Identifier: BTO:0000763
Parent terms: is a respiratory system
